Set: G-protein coupled receptor binding (GO:0001664)
Species: Caenorhabditis elegans
Database: WormEnrichr library GO Molecular Function 2018
Set type: genes annotated to a Gene Ontology molecular function

Genes (40):
- cam-1 (Tyrosine-protein kinase receptor cam-1)
- capa-1 (LYMARV-amide)
- cwn-1 (Protein Wnt-1)
- cwn-2 (Protein Wnt-2)
- dsh-1 (DiSHevelled related)
- dsh-2 (DiSHevelled related)
- egl-20 (Protein Wnt)
- egl-30 (Guanine nucleotide-binding protein subunit alpha)
- flp-1 (SQPNFLRF-amide)
- flp-11 (SPLDEEDFAPESPLQ-amide)
- flp-13 (SPSAVPLIRF-amide)
- flp-22 (SPSAKWMRF-amide 3)
- flp-7 (TPMQRSSMVRF-amide 2)
- flp-9 (KPSFVRF-amide 2)
- goa-1 (Guanine nucleotide-binding protein G(o) subunit alpha)
- gpa-1 (Guanine nucleotide-binding protein alpha-1 subunit)
- gpa-10 (Guanine nucleotide-binding protein alpha-10 subunit)
- gpa-11 (Guanine nucleotide-binding protein alpha-11 subunit)
- gpa-12 (Guanine nucleotide-binding protein alpha-12 subunit)
- gpa-13 (Guanine nucleotide-binding protein alpha-13 subunit)
- gpa-14 (Guanine nucleotide-binding protein alpha-14 subunit)
- gpa-15 (Guanine nucleotide-binding protein alpha-15 subunit)
- gpa-16 (Guanine nucleotide-binding protein alpha-16 subunit)
- gpa-17 (G Protein, Alpha subunit)
- gpa-18 (G Protein, Alpha subunit)
- gpa-2 (Guanine nucleotide-binding protein alpha-2 subunit)
- gpa-3 (Guanine nucleotide-binding protein alpha-3 subunit)
- gpa-4 (Guanine nucleotide-binding protein alpha-4 subunit)
- gpa-5 (Guanine nucleotide-binding protein alpha-5 subunit)
- gpa-6 (Guanine nucleotide-binding protein alpha-6 subunit)
- gpa-7 (Guanine nucleotide-binding protein alpha-7 subunit)
- gpa-8 (Guanine nucleotide-binding protein alpha-8 subunit)
- gpa-9 (Guanine nucleotide-binding protein alpha-9 subunit)
- gsa-1 (Guanine nucleotide-binding protein G(s) subunit alpha)
- lin-44 (Abnormal cell lineage protein 44)
- mig-5 (Segment polarity protein dishevelled homolog mig-5)
- mom-2 (Protein mom-2)
- nlp-29 (QWGYGGY-amide)
- nlp-40 (Peptide P4)
- odr-3 (Guanine nucleotide-binding protein alpha-17 subunit)
